Transcription factor: AR (androgen receptor)
Species: Homo sapiens
Database: TransmiR v3, ChIP-seq

Level 1: binding at a predicted promoter (661):
hsa-mir-1-2, hsa-mir-101-1, hsa-mir-10226, hsa-mir-10392, hsa-mir-10393, hsa-mir-10394, hsa-mir-10395, hsa-mir-10396a, hsa-mir-10396b, hsa-mir-10397, hsa-mir-10398, hsa-mir-10399, hsa-mir-103b-2, hsa-mir-10400, hsa-mir-10401, hsa-mir-10522, hsa-mir-10523, hsa-mir-10524, hsa-mir-10525, hsa-mir-10526, hsa-mir-10a, hsa-mir-11399, hsa-mir-11400, hsa-mir-11401, hsa-mir-1179,
hsa-mir-1184-1, hsa-mir-1184-2, hsa-mir-1184-3, hsa-mir-1185-1, hsa-mir-1185-2, hsa-mir-1193, hsa-mir-1197, hsa-mir-1199, hsa-mir-1202, hsa-mir-1205, hsa-mir-1206, hsa-mir-1207, hsa-mir-12113, hsa-mir-12114, hsa-mir-12115, hsa-mir-12116, hsa-mir-12117, hsa-mir-12119, hsa-mir-12120, hsa-mir-12121, hsa-mir-12122, hsa-mir-12123, hsa-mir-12124, hsa-mir-12125, hsa-mir-12127,
hsa-mir-12128, hsa-mir-12129, hsa-mir-12130, hsa-mir-12131, hsa-mir-12132, hsa-mir-12133, hsa-mir-12135, hsa-mir-12136, hsa-mir-122, hsa-mir-1225, hsa-mir-1228, hsa-mir-122b, hsa-mir-1234, hsa-mir-1243, hsa-mir-1244-3, hsa-mir-1244-4, hsa-mir-1245a, hsa-mir-1246, hsa-mir-1249, hsa-mir-1251, hsa-mir-1252, hsa-mir-125b-1, hsa-mir-1260b, hsa-mir-1263, hsa-mir-1267,
hsa-mir-1269a, hsa-mir-1270, hsa-mir-1271, hsa-mir-1275, hsa-mir-1279, hsa-mir-128-1, hsa-mir-1285-2, hsa-mir-129-2, hsa-mir-1295a, hsa-mir-1301, hsa-mir-1302-10, hsa-mir-1302-2, hsa-mir-1302-3, hsa-mir-1302-5, hsa-mir-1302-6, hsa-mir-1302-9, hsa-mir-1305, hsa-mir-130a, hsa-mir-132, hsa-mir-1324, hsa-mir-133a-1, hsa-mir-133b, hsa-mir-134, hsa-mir-135a-2, hsa-mir-137,
hsa-mir-138-2, hsa-mir-139, hsa-mir-142, hsa-mir-144, hsa-mir-146b, hsa-mir-1470, hsa-mir-1471, hsa-mir-151b, hsa-mir-1538, hsa-mir-1587, hsa-mir-181a-2, hsa-mir-181b-2, hsa-mir-181c, hsa-mir-181d, hsa-mir-184, hsa-mir-1843, hsa-mir-190a, hsa-mir-190b, hsa-mir-194-1, hsa-mir-195, hsa-mir-197, hsa-mir-1976, hsa-mir-199a-2, hsa-mir-200a, hsa-mir-200b,
hsa-mir-203b, hsa-mir-204, hsa-mir-2052, hsa-mir-2053, hsa-mir-208a, hsa-mir-208b, hsa-mir-211, hsa-mir-2113, hsa-mir-212, hsa-mir-214, hsa-mir-215, hsa-mir-216a, hsa-mir-216b, hsa-mir-217, hsa-mir-219a-1, hsa-mir-219a-2, hsa-mir-221, hsa-mir-222, hsa-mir-223, hsa-mir-23c, hsa-mir-2681, hsa-mir-2682, hsa-mir-26a-1, hsa-mir-296, hsa-mir-297,
hsa-mir-298, hsa-mir-299, hsa-mir-300, hsa-mir-302e, hsa-mir-3059, hsa-mir-3085, hsa-mir-31, hsa-mir-3117, hsa-mir-3119-1, hsa-mir-3124, hsa-mir-3134, hsa-mir-3143, hsa-mir-3144, hsa-mir-3147, hsa-mir-3148, hsa-mir-3150b, hsa-mir-3151, hsa-mir-3156-1, hsa-mir-3156-3, hsa-mir-3159, hsa-mir-3160-2, hsa-mir-3166, hsa-mir-3168, hsa-mir-3174, hsa-mir-3175,
hsa-mir-3178, hsa-mir-3179-2, hsa-mir-3179-3, hsa-mir-3180-1, hsa-mir-3180-2, hsa-mir-3180-3, hsa-mir-3180-4, hsa-mir-3180-5, hsa-mir-3183, hsa-mir-3184, hsa-mir-3185, hsa-mir-3188, hsa-mir-3190, hsa-mir-3193, hsa-mir-3194, hsa-mir-3195, hsa-mir-3197, hsa-mir-3199-1, hsa-mir-3200, hsa-mir-3202-1, hsa-mir-3202-2, hsa-mir-320b-1, hsa-mir-320c-1, hsa-mir-320c-2, hsa-mir-320e,
hsa-mir-323a, hsa-mir-323b, hsa-mir-328, hsa-mir-329-1, hsa-mir-329-2, hsa-mir-330, hsa-mir-331, hsa-mir-335, hsa-mir-337, hsa-mir-33b, hsa-mir-342, hsa-mir-34a, hsa-mir-34b, hsa-mir-34c, hsa-mir-3529, hsa-mir-3606, hsa-mir-3617, hsa-mir-3619, hsa-mir-3622a, hsa-mir-3622b, hsa-mir-3646, hsa-mir-3648-1, hsa-mir-3648-2, hsa-mir-3649, hsa-mir-3650,
hsa-mir-3660, hsa-mir-3661, hsa-mir-3663, hsa-mir-3665, hsa-mir-3668, hsa-mir-3671, hsa-mir-3672, hsa-mir-3678, hsa-mir-3685, hsa-mir-3686, hsa-mir-3688-2, hsa-mir-3689a, hsa-mir-3689b, hsa-mir-3689c, hsa-mir-3689d-1, hsa-mir-3689d-2, hsa-mir-3689e, hsa-mir-3689f, hsa-mir-370, hsa-mir-3714, hsa-mir-374a, hsa-mir-374b, hsa-mir-376a-1, hsa-mir-376a-2, hsa-mir-376b,
hsa-mir-376c, hsa-mir-378b, hsa-mir-378e, hsa-mir-378h, hsa-mir-378i, hsa-mir-379, hsa-mir-380, hsa-mir-381, hsa-mir-382, hsa-mir-3907, hsa-mir-3908, hsa-mir-3910-1, hsa-mir-3911, hsa-mir-3913-1, hsa-mir-3913-2, hsa-mir-3915, hsa-mir-3919, hsa-mir-3924, hsa-mir-3925, hsa-mir-3926-2, hsa-mir-3927, hsa-mir-3928, hsa-mir-3929, hsa-mir-3934, hsa-mir-3974,
hsa-mir-3975, hsa-mir-411, hsa-mir-421, hsa-mir-424, hsa-mir-4252, hsa-mir-4253, hsa-mir-4256, hsa-mir-4260, hsa-mir-4266, hsa-mir-4269, hsa-mir-4270, hsa-mir-4273, hsa-mir-4276, hsa-mir-4279, hsa-mir-4280, hsa-mir-4282, hsa-mir-4284, hsa-mir-4287, hsa-mir-4288, hsa-mir-4289, hsa-mir-429, hsa-mir-4290, hsa-mir-4293, hsa-mir-4298, hsa-mir-4303,
hsa-mir-4304, hsa-mir-4305, hsa-mir-4310, hsa-mir-4311, hsa-mir-4312, hsa-mir-4313, hsa-mir-4314, hsa-mir-4319, hsa-mir-4322, hsa-mir-4325, hsa-mir-4329, hsa-mir-4420, hsa-mir-4425, hsa-mir-4426, hsa-mir-4429, hsa-mir-4432, hsa-mir-4433a, hsa-mir-4436a, hsa-mir-4436b-2, hsa-mir-4437, hsa-mir-4439, hsa-mir-4442, hsa-mir-4455, hsa-mir-4460, hsa-mir-4462,
hsa-mir-4464, hsa-mir-4465, hsa-mir-4471, hsa-mir-4472-1, hsa-mir-4472-2, hsa-mir-4475, hsa-mir-4477a, hsa-mir-4478, hsa-mir-4486, hsa-mir-4488, hsa-mir-4492, hsa-mir-4493, hsa-mir-4495, hsa-mir-4496, hsa-mir-4497, hsa-mir-4501, hsa-mir-4502, hsa-mir-4505, hsa-mir-4508, hsa-mir-4509-3, hsa-mir-450a-1, hsa-mir-450a-2, hsa-mir-450b, hsa-mir-4513, hsa-mir-4514,
hsa-mir-4516, hsa-mir-451a, hsa-mir-4520-2, hsa-mir-4521, hsa-mir-4522, hsa-mir-4529, hsa-mir-4530, hsa-mir-455, hsa-mir-4632, hsa-mir-4638, hsa-mir-4643, hsa-mir-4645, hsa-mir-4650-1, hsa-mir-466, hsa-mir-4660, hsa-mir-4661, hsa-mir-4665, hsa-mir-4666a, hsa-mir-4666b, hsa-mir-4671, hsa-mir-4674, hsa-mir-4678, hsa-mir-4683, hsa-mir-4692, hsa-mir-4693,
hsa-mir-4696, hsa-mir-4697, hsa-mir-4699, hsa-mir-4703, hsa-mir-4704, hsa-mir-4705, hsa-mir-4708, hsa-mir-4710, hsa-mir-4712, hsa-mir-4713, hsa-mir-4715, hsa-mir-4716, hsa-mir-4717, hsa-mir-4719, hsa-mir-4722, hsa-mir-4726, hsa-mir-4728, hsa-mir-4732, hsa-mir-4733, hsa-mir-4734, hsa-mir-4736, hsa-mir-4737, hsa-mir-4739, hsa-mir-4740, hsa-mir-4746,
hsa-mir-4747, hsa-mir-4751, hsa-mir-4754, hsa-mir-4757, hsa-mir-4759, hsa-mir-4760, hsa-mir-4767, hsa-mir-4768, hsa-mir-4773-2, hsa-mir-4776-1, hsa-mir-4783, hsa-mir-4784, hsa-mir-4790, hsa-mir-4793, hsa-mir-4794, hsa-mir-4801, hsa-mir-4802, hsa-mir-483, hsa-mir-485, hsa-mir-486-1, hsa-mir-486-2, hsa-mir-487a, hsa-mir-487b, hsa-mir-489, hsa-mir-494,
hsa-mir-495, hsa-mir-497, hsa-mir-4999, hsa-mir-499b, hsa-mir-5002, hsa-mir-5004, hsa-mir-5011, hsa-mir-503, hsa-mir-506, hsa-mir-507, hsa-mir-5087, hsa-mir-5093, hsa-mir-513b, hsa-mir-514b, hsa-mir-5186, hsa-mir-5188, hsa-mir-518b, hsa-mir-518f, hsa-mir-5192, hsa-mir-5197, hsa-mir-520b, hsa-mir-520c, hsa-mir-526a-1, hsa-mir-539, hsa-mir-542,
hsa-mir-543, hsa-mir-544a, hsa-mir-545, hsa-mir-548a-1, hsa-mir-548ag-1, hsa-mir-548aj-1, hsa-mir-548ap, hsa-mir-548ay, hsa-mir-548d-2, hsa-mir-548f-1, hsa-mir-548f-2, hsa-mir-548f-5, hsa-mir-548h-1, hsa-mir-548h-2, hsa-mir-548h-4, hsa-mir-548h-5, hsa-mir-548o, hsa-mir-548v, hsa-mir-548w, hsa-mir-548y, hsa-mir-548z, hsa-mir-549a, hsa-mir-550b-1, hsa-mir-551a, hsa-mir-557,
hsa-mir-5571, hsa-mir-5579, hsa-mir-5580, hsa-mir-5583-1, hsa-mir-5584, hsa-mir-5588, hsa-mir-5589, hsa-mir-5590, hsa-mir-5591, hsa-mir-563, hsa-mir-564, hsa-mir-568, hsa-mir-5680, hsa-mir-5681a, hsa-mir-5681b, hsa-mir-5684, hsa-mir-5685, hsa-mir-5689, hsa-mir-5692a-1, hsa-mir-5692a-2, hsa-mir-5692c-1, hsa-mir-5692c-2, hsa-mir-5693, hsa-mir-5694, hsa-mir-5696,
hsa-mir-5699, hsa-mir-570, hsa-mir-5700, hsa-mir-5701-1, hsa-mir-5701-2, hsa-mir-5701-3, hsa-mir-5703, hsa-mir-5704, hsa-mir-5705, hsa-mir-5707, hsa-mir-5708, hsa-mir-572, hsa-mir-5739, hsa-mir-5787, hsa-mir-587, hsa-mir-592, hsa-mir-596, hsa-mir-599, hsa-mir-604, hsa-mir-606, hsa-mir-6073, hsa-mir-6074, hsa-mir-6076, hsa-mir-608, hsa-mir-6080,
hsa-mir-6082, hsa-mir-6083, hsa-mir-6085, hsa-mir-6089-1, hsa-mir-6090, hsa-mir-610, hsa-mir-6126, hsa-mir-6127, hsa-mir-6129, hsa-mir-6131, hsa-mir-629, hsa-mir-642a, hsa-mir-645, hsa-mir-646, hsa-mir-649, hsa-mir-6510, hsa-mir-6511a-2, hsa-mir-6529, hsa-mir-653, hsa-mir-654, hsa-mir-655, hsa-mir-661, hsa-mir-662, hsa-mir-665, hsa-mir-668,
hsa-mir-670, hsa-mir-6715a, hsa-mir-6715b, hsa-mir-6716, hsa-mir-6718, hsa-mir-6720, hsa-mir-6721, hsa-mir-6724-1, hsa-mir-6724-2, hsa-mir-6724-3, hsa-mir-6724-4, hsa-mir-6730, hsa-mir-6733, hsa-mir-6744, hsa-mir-6745, hsa-mir-675, hsa-mir-6756, hsa-mir-6760, hsa-mir-6763, hsa-mir-6770-2, hsa-mir-6771, hsa-mir-6772, hsa-mir-6775, hsa-mir-6777, hsa-mir-6782,
hsa-mir-6784, hsa-mir-6785, hsa-mir-6787, hsa-mir-6788, hsa-mir-6794, hsa-mir-6805, hsa-mir-6815, hsa-mir-6828, hsa-mir-6859-2, hsa-mir-6860, hsa-mir-6863, hsa-mir-6875, hsa-mir-6887, hsa-mir-6891, hsa-mir-7-2, hsa-mir-7-3, hsa-mir-708, hsa-mir-711, hsa-mir-7112, hsa-mir-7151, hsa-mir-7152, hsa-mir-7153, hsa-mir-7155, hsa-mir-7157, hsa-mir-7159,
hsa-mir-7160, hsa-mir-7162, hsa-mir-718, hsa-mir-7515, hsa-mir-758, hsa-mir-759, hsa-mir-760, hsa-mir-766, hsa-mir-770, hsa-mir-7703, hsa-mir-7845, hsa-mir-7846, hsa-mir-7847, hsa-mir-7848, hsa-mir-7849, hsa-mir-7852, hsa-mir-7855, hsa-mir-7973-1, hsa-mir-7973-2, hsa-mir-7978, hsa-mir-8053, hsa-mir-8054, hsa-mir-8056, hsa-mir-8059, hsa-mir-8060,
hsa-mir-8063, hsa-mir-8065, hsa-mir-8067, hsa-mir-8070, hsa-mir-8075, hsa-mir-8076, hsa-mir-8078, hsa-mir-8079, hsa-mir-8080, hsa-mir-8081, hsa-mir-8082, hsa-mir-8083, hsa-mir-8087, hsa-mir-8089, hsa-mir-8485, hsa-mir-873, hsa-mir-875, hsa-mir-876, hsa-mir-889, hsa-mir-9-1, hsa-mir-9-2, hsa-mir-9-3, hsa-mir-920, hsa-mir-938, hsa-mir-942,
hsa-mir-944, hsa-mir-9500, hsa-mir-9718, hsa-mir-9851, hsa-mir-9898, hsa-mir-9899, hsa-mir-9902-1, hsa-mir-9902-2, hsa-mir-9903, hsa-mir-9985, hsa-mir-9986

Level 2: binding at a promoter supported by high-throughput data (840):
hsa-let-7a-1, hsa-let-7a-2, hsa-let-7a-3, hsa-let-7b, hsa-let-7c, hsa-let-7d, hsa-let-7e, hsa-let-7f-1, hsa-let-7f-2, hsa-let-7g, hsa-let-7i, hsa-mir-1-1, hsa-mir-100, hsa-mir-101-2, hsa-mir-103a-1, hsa-mir-103a-2, hsa-mir-106b, hsa-mir-107, hsa-mir-1178, hsa-mir-1180, hsa-mir-1181, hsa-mir-1182, hsa-mir-1183, hsa-mir-1200, hsa-mir-1204,
hsa-mir-1226, hsa-mir-1227, hsa-mir-1229, hsa-mir-1231, hsa-mir-1233-1, hsa-mir-1233-2, hsa-mir-1236, hsa-mir-1237, hsa-mir-1238, hsa-mir-1244-1, hsa-mir-1248, hsa-mir-1253, hsa-mir-1254-1, hsa-mir-1255a, hsa-mir-1255b-2, hsa-mir-1256, hsa-mir-1258, hsa-mir-125a, hsa-mir-125b-2, hsa-mir-1262, hsa-mir-1266, hsa-mir-1268b, hsa-mir-1273c, hsa-mir-1273d, hsa-mir-1273f,
hsa-mir-1273g, hsa-mir-1276, hsa-mir-1277, hsa-mir-1278, hsa-mir-1281, hsa-mir-1282, hsa-mir-1284, hsa-mir-1285-1, hsa-mir-1287, hsa-mir-1288, hsa-mir-1289-1, hsa-mir-1289-2, hsa-mir-129-1, hsa-mir-1290, hsa-mir-1291, hsa-mir-1292, hsa-mir-1293, hsa-mir-1294, hsa-mir-1296, hsa-mir-1302-11, hsa-mir-1302-4, hsa-mir-1303, hsa-mir-1304, hsa-mir-1306, hsa-mir-1307,
hsa-mir-130b, hsa-mir-1322, hsa-mir-133a-2, hsa-mir-1343, hsa-mir-135b, hsa-mir-140, hsa-mir-141, hsa-mir-143, hsa-mir-145, hsa-mir-1469, hsa-mir-146a, hsa-mir-147b, hsa-mir-148a, hsa-mir-148b, hsa-mir-149, hsa-mir-151a, hsa-mir-153-2, hsa-mir-1537, hsa-mir-1539, hsa-mir-155, hsa-mir-15a, hsa-mir-15b, hsa-mir-16-1, hsa-mir-16-2, hsa-mir-17,
hsa-mir-181a-1, hsa-mir-181b-1, hsa-mir-182, hsa-mir-1825, hsa-mir-183, hsa-mir-185, hsa-mir-186, hsa-mir-188, hsa-mir-18a, hsa-mir-1908, hsa-mir-1909, hsa-mir-191, hsa-mir-1910, hsa-mir-1913, hsa-mir-1914, hsa-mir-1915, hsa-mir-193a, hsa-mir-193b, hsa-mir-198, hsa-mir-199a-1, hsa-mir-19a, hsa-mir-19b-1, hsa-mir-200c, hsa-mir-203a, hsa-mir-20a,
hsa-mir-21, hsa-mir-210, hsa-mir-2110, hsa-mir-2116, hsa-mir-2117, hsa-mir-218-1, hsa-mir-218-2, hsa-mir-22, hsa-mir-2276, hsa-mir-2277, hsa-mir-2278, hsa-mir-2355, hsa-mir-23a, hsa-mir-23b, hsa-mir-24-1, hsa-mir-24-2, hsa-mir-2467, hsa-mir-25, hsa-mir-26a-2, hsa-mir-26b, hsa-mir-27a, hsa-mir-27b, hsa-mir-28, hsa-mir-2861, hsa-mir-2909,
hsa-mir-29a, hsa-mir-29b-1, hsa-mir-29b-2, hsa-mir-29c, hsa-mir-301a, hsa-mir-301b, hsa-mir-3064, hsa-mir-30a, hsa-mir-30b, hsa-mir-30c-1, hsa-mir-30c-2, hsa-mir-30d, hsa-mir-30e, hsa-mir-3115, hsa-mir-3116-1, hsa-mir-3120, hsa-mir-3121, hsa-mir-3122, hsa-mir-3125, hsa-mir-3126, hsa-mir-3127, hsa-mir-3128, hsa-mir-3130-2, hsa-mir-3132, hsa-mir-3133,
hsa-mir-3135a, hsa-mir-3136, hsa-mir-3137, hsa-mir-3138, hsa-mir-3139, hsa-mir-3140, hsa-mir-3142, hsa-mir-3145, hsa-mir-3146, hsa-mir-3150a, hsa-mir-3152, hsa-mir-3153, hsa-mir-3155a, hsa-mir-3157, hsa-mir-3158-1, hsa-mir-3160-1, hsa-mir-3161, hsa-mir-3162, hsa-mir-3163, hsa-mir-3164, hsa-mir-3165, hsa-mir-3170, hsa-mir-3171, hsa-mir-3173, hsa-mir-3176,
hsa-mir-3177, hsa-mir-3179-1, hsa-mir-3179-4, hsa-mir-3181, hsa-mir-3189, hsa-mir-3191, hsa-mir-3192, hsa-mir-3198-2, hsa-mir-3199-2, hsa-mir-32, hsa-mir-320a, hsa-mir-320b-2, hsa-mir-324, hsa-mir-326, hsa-mir-339, hsa-mir-33a, hsa-mir-340, hsa-mir-345, hsa-mir-346, hsa-mir-3605, hsa-mir-3607, hsa-mir-3609, hsa-mir-3610, hsa-mir-3611, hsa-mir-3612,
hsa-mir-3613, hsa-mir-3614, hsa-mir-3615, hsa-mir-3616, hsa-mir-3618, hsa-mir-362, hsa-mir-3620, hsa-mir-3621, hsa-mir-3651, hsa-mir-3652, hsa-mir-3653, hsa-mir-3654, hsa-mir-3655, hsa-mir-3656, hsa-mir-3657, hsa-mir-3658, hsa-mir-3659, hsa-mir-365a, hsa-mir-365b, hsa-mir-3662, hsa-mir-3664, hsa-mir-3666, hsa-mir-3667, hsa-mir-3677, hsa-mir-3679,
hsa-mir-3680-1, hsa-mir-3680-2, hsa-mir-3681, hsa-mir-3682, hsa-mir-3684, hsa-mir-3691, hsa-mir-3692, hsa-mir-375, hsa-mir-378a, hsa-mir-378d-2, hsa-mir-378g, hsa-mir-378j, hsa-mir-3909, hsa-mir-3912, hsa-mir-3914-2, hsa-mir-3916, hsa-mir-3917, hsa-mir-3921, hsa-mir-3922, hsa-mir-3926-1, hsa-mir-3935, hsa-mir-3936, hsa-mir-3938, hsa-mir-3939, hsa-mir-3940,
hsa-mir-3941, hsa-mir-3942, hsa-mir-3943, hsa-mir-3944, hsa-mir-3960, hsa-mir-3973, hsa-mir-3978, hsa-mir-423, hsa-mir-425, hsa-mir-4257, hsa-mir-4258, hsa-mir-4259, hsa-mir-4263, hsa-mir-4285, hsa-mir-4292, hsa-mir-4295, hsa-mir-4296, hsa-mir-4306, hsa-mir-4307, hsa-mir-4308, hsa-mir-4315-1, hsa-mir-4315-2, hsa-mir-4317, hsa-mir-4320, hsa-mir-4323,
hsa-mir-4326, hsa-mir-4422, hsa-mir-4424, hsa-mir-4427, hsa-mir-4428, hsa-mir-4434, hsa-mir-4435-1, hsa-mir-4435-2, hsa-mir-4436b-1, hsa-mir-4438, hsa-mir-4440, hsa-mir-4441, hsa-mir-4444-1, hsa-mir-4447, hsa-mir-4448, hsa-mir-4449, hsa-mir-4450, hsa-mir-4451, hsa-mir-4452, hsa-mir-4453, hsa-mir-4457, hsa-mir-4458, hsa-mir-4459, hsa-mir-4461, hsa-mir-4467,
hsa-mir-4469, hsa-mir-4470, hsa-mir-4473, hsa-mir-4474, hsa-mir-4476, hsa-mir-4479, hsa-mir-4480, hsa-mir-4482, hsa-mir-4485, hsa-mir-4498, hsa-mir-4499, hsa-mir-449a, hsa-mir-449b, hsa-mir-449c, hsa-mir-4500, hsa-mir-4503, hsa-mir-4504, hsa-mir-4506, hsa-mir-4511, hsa-mir-4512, hsa-mir-4515, hsa-mir-4517, hsa-mir-4519, hsa-mir-4523, hsa-mir-4524a,
hsa-mir-4525, hsa-mir-4526, hsa-mir-4534, hsa-mir-4535, hsa-mir-454, hsa-mir-4540, hsa-mir-4633, hsa-mir-4634, hsa-mir-4635, hsa-mir-4636, hsa-mir-4637, hsa-mir-4639, hsa-mir-4640, hsa-mir-4641, hsa-mir-4642, hsa-mir-4644, hsa-mir-4646, hsa-mir-4647, hsa-mir-4648, hsa-mir-4651, hsa-mir-4653, hsa-mir-4654, hsa-mir-4655, hsa-mir-4657, hsa-mir-4658,
hsa-mir-4659a, hsa-mir-4663, hsa-mir-4664, hsa-mir-4667, hsa-mir-4668, hsa-mir-4669, hsa-mir-4670, hsa-mir-4672, hsa-mir-4673, hsa-mir-4676, hsa-mir-4677, hsa-mir-4680, hsa-mir-4681, hsa-mir-4684, hsa-mir-4685, hsa-mir-4687, hsa-mir-4688, hsa-mir-4690, hsa-mir-4691, hsa-mir-4695, hsa-mir-4698, hsa-mir-4700, hsa-mir-4701, hsa-mir-4706, hsa-mir-4707,
hsa-mir-4709, hsa-mir-4714, hsa-mir-4720, hsa-mir-4721, hsa-mir-4723, hsa-mir-4724, hsa-mir-4725, hsa-mir-4727, hsa-mir-4729, hsa-mir-4730, hsa-mir-4731, hsa-mir-4738, hsa-mir-4741, hsa-mir-4742, hsa-mir-4744, hsa-mir-4745, hsa-mir-4748, hsa-mir-4749, hsa-mir-4750, hsa-mir-4753, hsa-mir-4755, hsa-mir-4756, hsa-mir-4758, hsa-mir-4761, hsa-mir-4762,
hsa-mir-4763, hsa-mir-4764, hsa-mir-4765, hsa-mir-4766, hsa-mir-4769, hsa-mir-4771-2, hsa-mir-4774, hsa-mir-4775, hsa-mir-4777, hsa-mir-4779, hsa-mir-4781, hsa-mir-4782, hsa-mir-4785, hsa-mir-4786, hsa-mir-4787, hsa-mir-4789, hsa-mir-4795, hsa-mir-4796, hsa-mir-4797, hsa-mir-4799, hsa-mir-4800, hsa-mir-4803, hsa-mir-4804, hsa-mir-484, hsa-mir-491,
hsa-mir-499a, hsa-mir-5000, hsa-mir-5001, hsa-mir-5003, hsa-mir-5006, hsa-mir-5008, hsa-mir-5009, hsa-mir-500a, hsa-mir-500b, hsa-mir-501, hsa-mir-5010, hsa-mir-502, hsa-mir-504, hsa-mir-5047, hsa-mir-505, hsa-mir-5088, hsa-mir-5089, hsa-mir-5090, hsa-mir-5091, hsa-mir-5092, hsa-mir-5094, hsa-mir-5095, hsa-mir-5096, hsa-mir-5189, hsa-mir-5190,
hsa-mir-5191, hsa-mir-5194, hsa-mir-532, hsa-mir-544b, hsa-mir-548a-3, hsa-mir-548aa-2, hsa-mir-548ac, hsa-mir-548ah, hsa-mir-548al, hsa-mir-548am, hsa-mir-548an, hsa-mir-548aq, hsa-mir-548ar, hsa-mir-548as, hsa-mir-548at, hsa-mir-548aw, hsa-mir-548ax, hsa-mir-548b, hsa-mir-548bb, hsa-mir-548c, hsa-mir-548d-1, hsa-mir-548e, hsa-mir-548f-3, hsa-mir-548h-3, hsa-mir-548j,
hsa-mir-548k, hsa-mir-548l, hsa-mir-548n, hsa-mir-548o-2, hsa-mir-548s, hsa-mir-548t, hsa-mir-548u, hsa-mir-550a-1, hsa-mir-550a-2, hsa-mir-550a-3, hsa-mir-551b, hsa-mir-553, hsa-mir-554, hsa-mir-555, hsa-mir-556, hsa-mir-5572, hsa-mir-558, hsa-mir-5581, hsa-mir-5582, hsa-mir-5585, hsa-mir-5586, hsa-mir-5587, hsa-mir-559, hsa-mir-561, hsa-mir-562,
hsa-mir-566, hsa-mir-567, hsa-mir-5682, hsa-mir-5687, hsa-mir-5688, hsa-mir-569, hsa-mir-5690, hsa-mir-5692b, hsa-mir-5695, hsa-mir-5697, hsa-mir-5698, hsa-mir-5702, hsa-mir-5706, hsa-mir-571, hsa-mir-573, hsa-mir-574, hsa-mir-576, hsa-mir-577, hsa-mir-578, hsa-mir-579, hsa-mir-580, hsa-mir-581, hsa-mir-582, hsa-mir-583, hsa-mir-584,
hsa-mir-585, hsa-mir-586, hsa-mir-588, hsa-mir-589, hsa-mir-590, hsa-mir-591, hsa-mir-593, hsa-mir-595, hsa-mir-597, hsa-mir-598, hsa-mir-600, hsa-mir-601, hsa-mir-603, hsa-mir-605, hsa-mir-607, hsa-mir-6070, hsa-mir-6075, hsa-mir-6079, hsa-mir-6081, hsa-mir-6084, hsa-mir-609, hsa-mir-611, hsa-mir-612, hsa-mir-6124, hsa-mir-6125,
hsa-mir-613, hsa-mir-6132, hsa-mir-6133, hsa-mir-614, hsa-mir-615, hsa-mir-616, hsa-mir-6165, hsa-mir-617, hsa-mir-618, hsa-mir-619, hsa-mir-620, hsa-mir-621, hsa-mir-623, hsa-mir-624, hsa-mir-625, hsa-mir-626, hsa-mir-628, hsa-mir-630, hsa-mir-632, hsa-mir-634, hsa-mir-635, hsa-mir-636, hsa-mir-637, hsa-mir-638, hsa-mir-639,
hsa-mir-640, hsa-mir-641, hsa-mir-643, hsa-mir-644a, hsa-mir-647, hsa-mir-648, hsa-mir-6501, hsa-mir-6502, hsa-mir-6504, hsa-mir-6505, hsa-mir-6506, hsa-mir-6508, hsa-mir-6509, hsa-mir-6511a-1, hsa-mir-6511b-1, hsa-mir-6511b-2, hsa-mir-6512, hsa-mir-6513, hsa-mir-6514, hsa-mir-6515, hsa-mir-6516, hsa-mir-652, hsa-mir-658, hsa-mir-659, hsa-mir-660,
hsa-mir-663a, hsa-mir-664a, hsa-mir-664b, hsa-mir-671, hsa-mir-6717, hsa-mir-6719, hsa-mir-6722, hsa-mir-6723, hsa-mir-6726, hsa-mir-6727, hsa-mir-6728, hsa-mir-6729, hsa-mir-6732, hsa-mir-6734, hsa-mir-6735, hsa-mir-6736, hsa-mir-6737, hsa-mir-6738, hsa-mir-6739, hsa-mir-6740, hsa-mir-6741, hsa-mir-6742, hsa-mir-6743, hsa-mir-6746, hsa-mir-6747,
hsa-mir-6748, hsa-mir-6749, hsa-mir-6750, hsa-mir-6751, hsa-mir-6752, hsa-mir-6753, hsa-mir-6754, hsa-mir-6755, hsa-mir-6757, hsa-mir-6758, hsa-mir-6759, hsa-mir-676, hsa-mir-6761, hsa-mir-6762, hsa-mir-6764, hsa-mir-6765, hsa-mir-6766, hsa-mir-6767, hsa-mir-6768, hsa-mir-6769a, hsa-mir-6770-1, hsa-mir-6770-3, hsa-mir-6773, hsa-mir-6776, hsa-mir-6778,
hsa-mir-6779, hsa-mir-6780a, hsa-mir-6780b, hsa-mir-6781, hsa-mir-6783, hsa-mir-6786, hsa-mir-6789, hsa-mir-6790, hsa-mir-6791, hsa-mir-6792, hsa-mir-6793, hsa-mir-6796, hsa-mir-6797, hsa-mir-6798, hsa-mir-6799, hsa-mir-6800, hsa-mir-6801, hsa-mir-6802, hsa-mir-6803, hsa-mir-6804, hsa-mir-6806, hsa-mir-6807, hsa-mir-6808, hsa-mir-6809, hsa-mir-6810,
hsa-mir-6811, hsa-mir-6812, hsa-mir-6813, hsa-mir-6814, hsa-mir-6816, hsa-mir-6817, hsa-mir-6818, hsa-mir-6819, hsa-mir-6820, hsa-mir-6821, hsa-mir-6822, hsa-mir-6823, hsa-mir-6824, hsa-mir-6825, hsa-mir-6826, hsa-mir-6827, hsa-mir-6829, hsa-mir-6830, hsa-mir-6831, hsa-mir-6832, hsa-mir-6833, hsa-mir-6834, hsa-mir-6835, hsa-mir-6836, hsa-mir-6837,
hsa-mir-6838, hsa-mir-6839, hsa-mir-6840, hsa-mir-6842, hsa-mir-6843, hsa-mir-6844, hsa-mir-6845, hsa-mir-6846, hsa-mir-6847, hsa-mir-6848, hsa-mir-6849, hsa-mir-6850, hsa-mir-6851, hsa-mir-6852, hsa-mir-6853, hsa-mir-6854, hsa-mir-6855, hsa-mir-6856, hsa-mir-6857, hsa-mir-6858, hsa-mir-6859-1, hsa-mir-6859-3, hsa-mir-6861, hsa-mir-6862-1, hsa-mir-6862-2,
hsa-mir-6864, hsa-mir-6865, hsa-mir-6866, hsa-mir-6867, hsa-mir-6868, hsa-mir-6869, hsa-mir-6870, hsa-mir-6871, hsa-mir-6872, hsa-mir-6873, hsa-mir-6874, hsa-mir-6876, hsa-mir-6877, hsa-mir-6878, hsa-mir-6879, hsa-mir-6880, hsa-mir-6881, hsa-mir-6882, hsa-mir-6883, hsa-mir-6884, hsa-mir-6885, hsa-mir-6886, hsa-mir-6888, hsa-mir-6889, hsa-mir-6890,
hsa-mir-6892, hsa-mir-6893, hsa-mir-6894, hsa-mir-6895, hsa-mir-7-1, hsa-mir-7106, hsa-mir-7107, hsa-mir-7108, hsa-mir-7109, hsa-mir-7110, hsa-mir-7111, hsa-mir-7113, hsa-mir-7114, hsa-mir-7150, hsa-mir-7158, hsa-mir-7161, hsa-mir-744, hsa-mir-761, hsa-mir-762, hsa-mir-7641-2, hsa-mir-765, hsa-mir-769, hsa-mir-7705, hsa-mir-7706, hsa-mir-7843,
hsa-mir-7844, hsa-mir-7850, hsa-mir-7851, hsa-mir-7853, hsa-mir-7854, hsa-mir-7856, hsa-mir-7974, hsa-mir-7976, hsa-mir-8055, hsa-mir-8057, hsa-mir-8064, hsa-mir-8066, hsa-mir-8072, hsa-mir-8073, hsa-mir-8077, hsa-mir-8085, hsa-mir-8086, hsa-mir-877, hsa-mir-887, hsa-mir-921, hsa-mir-922, hsa-mir-92a-1, hsa-mir-92b, hsa-mir-93, hsa-mir-933,
hsa-mir-934, hsa-mir-937, hsa-mir-939, hsa-mir-940, hsa-mir-941-1, hsa-mir-941-2, hsa-mir-941-3, hsa-mir-941-4, hsa-mir-941-5, hsa-mir-943, hsa-mir-95, hsa-mir-96, hsa-mir-98, hsa-mir-99a, hsa-mir-99b
